Gene list: U2OS
Species: Homo sapiens
Database: Enrichr library DepMap WG CRISPR Screens Broad CellLines 2019
Set type: genes whose CRISPR knockout reduces the fitness of a cancer cell line
Resource: https://depmap.org/

Genes (394):
AAAS, ABHD17A, ABT1, ACTR5, ADAT3, ADPRS, AFDN, AGBL4, AGO1, AKIRIN1, ALG5, ALG6, ALG8, ANKRD11, ANKRD17, ANKS6, APC, APOC1, ARHGEF7, ARID3A, ARMC10, ARMC5, ARPC2, ASCC3, ASF1B,
ATCAY, ATMIN, ATP5MG, ATP5PB, ATPAF2, B3GALT6, B3GAT3, BACC1, BAZ1B, BHLHA15, BOD1L1, BPTF, BRD2, BRD8, BTAF1, C19orf25, C6orf15, CABP4, CALCB, CALN1, CAMLG, CAND1, CARD10, CASC3, CASZ1,
CATSPERD, CCDC106, CCDC144A, CCP110, CD2BP2, CDH2, CDS2, CDV3, CENPF, CENPS, CEP152, CEP68, CEP97, CHLSN, CHTOP, CIP2A, CLK2, CNPY2, COIL, COMMD8, COQ7, COX10, COX18, CROCC, CTDNEP1,
CTU1, CWF19L1, CYP4F11, DCAF4, DCAF6, DCPS, DDN, DDX39A, DERL2, DIDO1, DMKN, DNAAF5, DNMT1, DOCK7, DOLPP1, DPH1, DPPA2, DPPA3, DPPA5, DRG2, DTX2, EAF1, EED, EIF3J, ELMO2,
ELMOD3, EP300, EXOC2, EXT1, EXT2, EXTL3, EZH2, FAAP20, FAAP24, FAM120A2P, FAM229A, FAM89B, FANCA, FANCC, FANCF, FANCG, FANCL, FANCM, FBXL18, FCGR1BP, FDX2, FGFR1, FGFR1OP2, FNDC10, FOSL1,
FOSL2, FOXL2, FOXN1, FSAF1, FUBP1, GADD45GIP1, GANAB, GATAD2A, GGNBP2, GNB2, GNG3, GOLGA8N, GPATCH1, GTF2F1, GTPBP10, GTSE1, GUCA2A, H2BC12, H2BC15, H2BC21, H4C12, HEXIM1, HNRNPF, HS2ST1, HS6ST1,
ICMT, IDH3A, IGF1R, ILK, INTS12, IPO5, IRS1, ITGAV, ITGB5, JUN, KCNC4, KCNK4, KDSR, KHSRP, KLF1, KNTC1, KPNA6, KRT17, KRTAP4-7, LARP1, LARP4, LEMD2, LIG1, LMNB1, MALSU1,
MAP2K7, MAPK14, MAPKAP1, MAST3, MATK, MBD3L2, MCAT, MDC1, MDM2, MED15, MED16, MED23, MED24, MED25, MED31, MEMO1, MEN1, MGAT1, MIB1, MIEN1, MINDY2, MPND, MPP3, MRM2, MRPL23,
MRPL24, MRPL30, MRPL37, MRPL44, MRPL46, MRPL47, MRPS2, MRPS28, MSL1, MT2A, MTERF3, MTRNR2L1, MYBPHL, MYCBP, MYT1L, MZT2A, NDUFA5, NDUFAF1, NDUFAF7, NDUFB2, NDUFB3, NDUFB7, NDUFB9, NDUFS8, NDUFV1,
NRDC, NSUN4, NUFIP1, NUP50, NUP58, ODAD1, OGFOD1, OGFR, OR1E2, OR6C6, OST4, OVOL2, PA2G4, PABIR1, PARD6B, PARN, PCNT, PDCL, PDGFRB, PDZK1IP1, PEX1, PEX11B, PFDN4, PGLS, PGM5,
PHACTR4, PHF23, PI4KB, PIGH, PIGO, PIGV, PIP5K1A, PITRM1, PKN2, PLEKHN1, POLQ, POTEJ, PPM1D, PPME1, PPP1R14B, PPP2R2A, PRDX1, PRUNE1, PSG8, PTAR1, PTCD1, PUM1, PXN, QRICH1, RAD1,
RANBP3, RAPGEF1, RBM33, RBM4, REXO2, RHEB, RHOA, RIC8A, RIMKLA, RNF41, RPL13A, RPP25L, RPUSD3, RPUSD4, RRAGA, RSPH10B2, SAFB, SAMD4A, SAP130, SCAF4, SCNM1, SEMA4C, SERF2, SET, SGCE,
SHOC2, SIGMAR1, SIVA1, SLBP, SLC29A4, SLC30A9, SLC35B2, SLC35E2A, SLC35G6, SLC39A10, SLMAP, SMAGP, SMARCA5, SNRPB2, SPICE1, SPMIP6, SPTSSA, SRRD, SRSF5, SSB, ST13, STIP1, STK11, STRA13, STT3A,
STT3B, SUB1, SUCO, SUDS3, TANK, TBP, TEAD3, TENT4B, TFAP4, TFB1M, THUMPD1, TIMM8B, TIMMDC1, TM2D2, TM2D3, TM9SF2, TMEM69, TMT1A, TRAPPC6A, TRIM37, TRIM49C, TRMT10C, TRMT61A, TRNAU1AP, TRNP1,
TSC22D2, TSSK3, TUBA3D, TULP1, TVP23C, TWF1, TXNDC17, UBALD1, UBE2C, UBE2K, UBE2O, UBE2Q2P16, UBE2S, UBE3D, UBE4B, UPF3A, USE1, USP19, UXS1, VKORC1L1, VPS37C, VPS54, VPS72, VTA1, WDR83,
WDR83OS, WRAP53, WWTR1, XRCC1, XRCC4, YAP1, YIPF5, YJEFN3, YTHDF2, ZC3HC1, ZFP36L1, ZFP57, ZKSCAN5, ZNF133, ZNF469, ZNF511, ZNF593, ZNF655, ZZZ3
